# Childhood Acute Myeloid Leukemia

Organism: Homo sapiens
Source: DisGeNET, all sources
Class: Neoplastic Process

Score 0.3 or more (1):
CEBPA

Score 0.1 to 0.3 (5):
- RUNX1 (RUNX family transcription factor 1)
- FLT3 (fms related receptor tyrosine kinase 3)
- KMT2A (lysine methyltransferase 2A)
- NPM1 (nucleophosmin 1)
- NUP98 (nucleoporin 98 and 96 precursor)

Score below 0.1, mostly text-mined (209):
RUNX1T1 KIT ABCB1 WT1 TBC1D9 NSD1 TET2 BCR VEGFA MIR155 CD38 CCR7 MECOM FANCB IDH2 MPO ABCC1 MYH11 PTPN11 TP53 ABCG2 BAALC WLS MIR29A ATM
CBFA2T3 CD33 CD34 CREBBP CSF3 DNMT3A DNMT3B IDH1 IL3 MDM2 NCAM1 NRAS SCT THPO VEGFC CXCR4 KAT6A ARHGEF1 MVP IKZF1 SF3B1 KAT6B PRAME CXXC5 PRDM16
MARCKSL1 GLIS2 MIR196B ABCA3 ABL1 ANXA2 XIAP BIRC5 FAS BCL2 BCL3 CALM1 CALM2 CALM3 CASP1 RUNX3 CBFB CD6 CD19 CNTFR CPOX CSF1R CSF2 CSF3R CTSL
DDX10 ATN1 EIF4A1 EIF4A2 EIF4E ELANE ERCC2 ERG ETV6 FUS GATA1 GATA2 GATA4 GLI1 GSN GSTM1 HDAC1 MNX1 HOXD10 HTC2 IFNG IGFBP7 IL2 IL2RG IL3RA
IL6 IDO1 ITGAL JAK2 CD82 KCNH2 KRAS RPSA LRP1 MDM4 MEF2C AFDN MME MN1 MSH3 MT3 MT-ATP6 MT-ND3 MTTP NEO1 NTRK1 PAFAH1B1 PLCB4 PML MAPK3
PTPRA RARA RARRES2 OPN1LW SRSF2 SLC25A1 STAT3 TERF1 TGFB1 TLR2 TLR4 U2AF1 YWHAE DEK TFPI2 NUP214 MLLT10 PTP4A2 PICALM ABCC3 CES2 SOCS2 USP10 SNAP91 PDCD6
ABCB6 CEBPZ EFS NCOA2 EBP MLLT11 PIM2 PSIP1 KLRK1 SEPTIN6 BRD4 CCDC28A SETBP1 HPGDS TBX22 SBDS TRPV2 RTEL1 IL17D ASXL2 PAG1 PCBP4 SALL4 NOM1 GATM
DERL1 ASRGL1 ZNF382 ABCC10 RHEBL1 CCDC26 ZNF296 ASXL1 IL27 EBF3 CASC15 MIR100 MIR10B MIR122 MIR146A MIR183 MIR192 MIR195 MIR206 MIR25 MIR29C MIR34A MIR34B MIR335 MIR342
MIR370 MIR375 MIR382 MIR193B UCA1 MIR663A KLRC4-KLRK1 LOC102724594 LINC02682

UMLS: C0220621
